Organism: Rattus norvegicus
Source: Alliance of Genome Resources disease annotations
Evidence codes: IEA electronic annotation

Associated genes (1):
- Hnf1a (HNF1 homeobox A): implicated via orthology, IEA based on HNF1A (Hsa)

Disease: type 1 diabetes mellitus 20
A type 1 diabetes mellitus that has material basis in mutation of the HNF1A gene on chromosome 12q24.31.
Identifier: DOID:0110757
Synonyms: IDDM20; insulin-dependent diabetes mellitus 20; T1D20
Parent terms: is a type 1 diabetes mellitus
